# CUX1 (cut like homeobox 1)

Organism: Homo sapiens
Source: ChEA3 tissue library, retina
Content: genes co-expressed with the factor in samples of this tissue

Co-expressed genes (300):
PRRC2B, DAB2IP, CELSR2, BRD3, NRG3, BCL9, RNF44, ADGRL1, TLE4, SEPTIN5, ARID1A, FAM110B, MMP24, HECTD4, HID1, PTPN18, GPR153, AUTS2, ZNF362, SMPD3, TENM4, SLC35E2B, TBKBP1, SALL2, ZSCAN1,
PIANP, PCDHGA2, BARHL2, PALM, RAB15, SOBP, SSBP3, LRRC75B, SCRT2, ANKS1A, WASH2P, CASTOR3P, DCHS1, NISCH, NLGN3, BSN, NACAD, CELF2, FAM131C, SMARCD3, VPS26B, RAB6B, CTNND2, KCNC3, PCDHGA6,
SPPL3, SEMA4G, FAM193A, JPH4, MVB12B, ZDHHC8BP, UBE2E2, PTCH1, IFT27, NECTIN1, IGF1R, SORCS2, CNNM3, SMARCC2, KIAA1549, NPTX2, MTUS2, TTC28, BBS1, SDR39U1, KIF3C, NUP214, ZNF142, TTC9, ZNF641,
IGLON5, ZHX2, DUSP8P1, NFASC, LMTK3, RPRD2, ADAMTS13, TFAP2B, MBD6, ADGRA1, KIF5A, CLIP3, ZNF592, RBPMS, KCNK4, CADM3, FRS3, ZFP41, RERE, ATP9A, RP11-301M17.1, EVL, LINGO1, BMERB1, APC2,
DGCR5, FAM131B, KDM6B, SATB1, SPTAN1, ZNF862, COLGALT2, SEZ6L2, MRAS, CAMSAP3, MAPRE3, CTSF, DDR1, TMEM37, PHACTR1, FAM168A, GABBR1, MSI1, L1CAM, EPHA4, FAM193B, GALT, DCLK2, KIAA1217, CUX2,
ANGEL1, ENHO, DPYSL4, RAP1GAP, RALGDS, MAP6, TANC1, KNDC1, VPS28, CHRNA4, CYFIP2, AHDC1, PNMA3, SOX12, ASTN1, ZSWIM4, ARL8A, ZNF248, ABTB1, GNG3, PCDHGC4, NDN, CHST1, KMT2C, NEFM,
GDI1, AKIRIN2, CIB2, CACNA2D2, POMT1, MRAP2, YPEL4, IGSF3, B3GAT1, PCIF1, CACHD1, CGN, CREBBP, PROX1, TRIM67, LY6H, OLFM2, BSDC1, PSD2, CNIH2, GIGYF1, CBLB, LGALS8, ANKRD65, WASH3P,
CABLES2, KAZN, NNAT, GRM3, ZFHX4, CLCN6, GPR149, SREBF2, SEMA6A, CTIF, TMEM175, PLPPR1, MCF2L, APBB3, CORO2B, AC000095.9, GPRC5B, ZER1, CUZD1, TRH, RABL2A, IGSF9B, ARHGEF4, WBP1, KB-1269D1.8,
LRFN5, PACS2, TP53I11, ARHGAP32, CCDC184, APBA1, FKBP1B, LNX1, RIMS3, DLGAP4, MAML1, MARCKSL1, CRELD1, FOXN3, LHX2, PLCH1, ARHGEF7, PMEPA1, PTOV1, SEMA4D, FNDC9, DTX4, EZHIP, FBH1, SYT3,
SRGAP3, TAGLN3, HGFAC, NOL4L, ANKRD53, PHF2, CACNG5, RBPMS2, PRR36, CRIP3, HEYL, NHSL1, CRMP1, SPRN, PCDHGA3, ZMIZ2, TMEM132D, KLC4, CELF5, NCAM1, ZXDC, MAGI1, CNTFR, SHISA7, MAST1,
PRDM2, ARID1B, TMEM63B, GGT7, PTPRD, ARHGEF19, TCEA2, PCDH8, DCTN1, KIF21B, ZFTRAF1, R3HDM2, DRD2, SERP2, POGZ, CDIP1, PDZRN3, RTN1, KANK4, GFOD3P, KDM4A, TMEM198B, IP6K1, KCNQ2, AC009963.3,
PLXNB1, PUM1, GABBR2, MAPT, ZNF608, RGS8, DPP6, KDM2A, NYNRIN, MDGA1, TMEM8B, TTC9B, EPB41L1, PCDHGA5, RP11-488L18.3, SIX3, RBM33, FAM219A, ABCA3, RGS12, UNC5A, DIRAS1, STRIP1, RALGAPA2, EXD2
